# Ataxia, Truncal

Organism: Homo sapiens
Source: Enrichr library DisGeNET
Set type: genes associated with a disease
Resource: https://www.disgenet.org

Genes (43):
- ABCB7 (ATP binding cassette subfamily B member 7)
- ABCD1 (ATP binding cassette subfamily D member 1)
- ADGRG1 (adhesion G protein-coupled receptor G1)
- ANO10 (anoctamin 10)
- APTX (aprataxin)
- ARCN1 (archain 1 coat protein complex I subunit delta)
- ASPNAT (aspartate N-acetyltransferase)
- ATP1A3 (ATPase Na+/K+ transporting subunit alpha 3)
- ATP7A (ATPase copper transporting alpha)
- ATP8A2 (ATPase phospholipid transporting 8A2)
- ATXN1 (ataxin 1)
- ATXN3 (ataxin 3)
- CACNA1A (calcium voltage-gated channel subunit alpha1 A)
- CACNA2D2 (calcium voltage-gated channel auxiliary subunit alpha2delta 2)
- CACNB4 (calcium voltage-gated channel auxiliary subunit beta 4)
- COG5 (component of oligomeric golgi complex 5)
- CP (ceruloplasmin)
- CWF19L1 (CWF19 like cell cycle control factor 1)
- DAB1 (DAB adaptor protein 1)
- EEF2 (eukaryotic translation elongation factor 2)
- EGR3 (early growth response 3)
- FGF14 (fibroblast growth factor 14)
- GABRA1 (gamma-aminobutyric acid type A receptor subunit alpha1)
- GABRA4 (gamma-aminobutyric acid type A receptor subunit alpha4)
- GRID2 (glutamate ionotropic receptor delta type subunit 2)
- HARS1 (histidyl-tRNA synthetase 1)
- HCN1 (hyperpolarization activated cyclic nucleotide gated potassium channel 1)
- KCND3 (potassium voltage-gated channel subfamily D member 3)
- KCTD7 (potassium channel tetramerization domain containing 7)
- MECP2 (methyl-CpG binding protein 2)
- NPC1 (NPC intracellular cholesterol transporter 1)
- PRNP (prion protein (Kanno blood group))
- SCN8A (sodium voltage-gated channel alpha subunit 8)
- SLC1A3 (solute carrier family 1 member 3)
- SLC2A1 (solute carrier family 2 member 1)
- SLC9A6 (solute carrier family 9 member A6)
- SPTBN2 (spectrin beta, non-erythrocytic 2)
- STUB1 (STIP1 homology and U-box containing protein 1)
- SYT14 (synaptotagmin 14)
- UROC1 (urocanate hydratase 1)
- VLDLR (very low density lipoprotein receptor)
- VWA3B (von Willebrand factor A domain containing 3B)
- WDR81 (WD repeat domain 81)
